# positive regulation of reactive oxygen species biosynthetic process

Organism: Homo sapiens
Source: Gene Ontology annotations
Aspect: biological process
Evidence codes: IDA direct assay; IEA electronic annotation; IGI genetic interaction; IMP mutant phenotype; ISS sequence or structural similarity

Any process that activates or increases the frequency, rate or extent of reactive oxygen species biosynthetic process.

Genes annotated directly (15):
- MIR675 (microRNA 675): acts upstream of, IDA (occurs in hepatocyte) PMID:31574452
- CD36 (CD36 molecule (CD36 blood group)): involved in, ISS (occurs in macrophage; positively regulates leukocyte activation involved in inflammatory response; part of cellular response to low-density lipoprotein particle stimulus); IEA
- SLC5A3 (solute carrier family 5 member 3): acts upstream of or within, ISS (occurs in cardiac muscle cell)
- CYBA (cytochrome b-245 alpha chain): involved in, IDA PMID:22423966
- H19 (H19 imprinted maternally expressed transcript): acts upstream of, IMP (occurs in hepatocyte) PMID:31574452
- GRIN1 (glutamate ionotropic receptor NMDA type subunit 1): involved in, ISS (occurs in hippocampal neuron)
- FAS (Fas cell surface death receptor): involved in, IDA PMID:12221075
- MIR24-1 (microRNA 24-1): acts upstream of, IDA (occurs in blood vessel endothelial cell) PMID:21788589
- TLR6 (toll like receptor 6): involved in, ISS (occurs in macrophage; positively regulates leukocyte activation involved in inflammatory response; part of cellular response to low-density lipoprotein particle stimulus); IEA
- RAB27A (RAB27A, member RAS oncogene family): involved in, IMP PMID:24404184
- LCN2 (lipocalin 2): involved in, IEA
- ADCY10 (adenylate cyclase 10): involved in, IEA
- TLR4 (toll like receptor 4): involved in, ISS (occurs in macrophage; positively regulates leukocyte activation involved in inflammatory response; part of cellular response to low-density lipoprotein particle stimulus); IEA
- ADGRB1 (adhesion G protein-coupled receptor B1): involved in, IMP PMID:26838550
- PLCG2 (phospholipase C gamma 2): acts upstream of, ISS (occurs in macrophage; part of response to yeast)

Complexes and other annotated entities (2):
- hsa-miR-155-5p: acts upstream of, ISS (occurs in macrophage)
- Amyloid-beta protein 42 oligomeric complex: involved in, IDA (occurs in hippocampal neuron; occurs in dendritic branch; occurs in mitochondrion) PMID:17308309; IGI with UniProtKB:P35439 (occurs in hippocampal neuron) PMID:17308309; IGI with APP (occurs in hippocampal neuron; negatively regulates neuron projection maintenance) PMID:19188609

Further genes annotated to more specific terms (4):
- DUOXA1 (dual oxidase maturation factor 1)
- DUOXA2 (dual oxidase maturation factor 2)
- SOD2 (superoxide dismutase 2)
- ZNF205 (zinc finger protein 205)

Identifier: GO:1903428
Synonyms: positive regulation of reactive oxygen species anabolism; positive regulation of reactive oxygen species biosynthesis; positive regulation of reactive oxygen species formation; positive regulation of reactive oxygen species synthesis; up regulation of reactive oxygen species anabolism; up regulation of reactive oxygen species biosynthesis
Parent terms: is a positive regulation of biosynthetic process; is a regulation of reactive oxygen species biosynthetic process; is a positive regulation of reactive oxygen species metabolic process
Regulates: positively regulates reactive oxygen species biosynthetic process
Child terms with annotated genes: positive regulation of hydrogen peroxide biosynthetic process (4)
